negative regulation of miRNA catabolic process
Xenopus tropicalis, Gene Ontology annotations

Any process that stops, prevents or reduces the frequency, rate or extent of miRNA catabolic process.

Identifier: GO:2000626
Synonyms: negative regulation of microRNA catabolic process
Parent terms: is a negative regulation of RNA catabolic process; is a regulation of miRNA catabolic process; is a negative regulation of miRNA metabolic process
Regulates: negatively regulates miRNA catabolic process
Aspect: biological process
Evidence codes: ISS sequence or structural similarity

Genes annotated directly (1):
- tent2 (terminal nucleotidyltransferase 2): acts upstream of or within, ISS
